# GO0008139 nuclear localization sequence binding

Organism: Mus musculus
Source: miEAA, miRWalk GO mature

microRNAs (2):
mmu-miR-149-5p, mmu-miR-340-5p
